Organism: Homo sapiens
Source: miEAA, miRPathDB GO Biological process mature

microRNAs (11):
hsa-miR-20b-5p, hsa-miR-451a, hsa-miR-519d-3p, hsa-miR-9-5p, hsa-miR-214-3p, hsa-miR-19a-3p, hsa-miR-106b-5p, hsa-miR-93-5p, hsa-miR-17-5p, hsa-miR-20a-5p, hsa-miR-3927-5p

microRNA set: cytosolic transport
